Organism: Homo sapiens
Source: ChEA3 tissue library, lymphatic
Content: genes co-expressed with the factor in samples of this tissue

Co-expressed genes (300):
USP24 REL SETD2 C12orf42 PRRC2C MYCBP2 MARF1 SMCR8 PCF11 TNRC6B KMT2A CHD2 BRWD3 NIN SESN3 POU2F1 ZBTB24 SCAF8 PIKFYVE PRDM2 ZCCHC2 TMEM131 PHC3 RAB30 KAT6A
ICE1 ZNF506 ZNF264 ASH1L BPTF SMCHD1 AGO1 TCP11L2 BTLA SPEN GATAD2B USP34 AFTPH SETD5 MED13 JMJD1C USF3 ZC3H12D BOD1L1 AC002400.1 EP300 FBXL20 ARL10 RNF38 SLC12A6
AKAP11 SNX25 PPTC7 NIPBL SETX SAMD8 HIVEP1 KDM3B PHACTR2P1 CREBBP TET2 ZNF175 SP1 DMXL1 ETV6 TRIM38 RP11-274B21.1 BACH2 ATP6V0A2 RNF169 AGO3 RAB21 RP11-397P13.6 PHLPP2 ZDHHC2
KLHL24 ZNF623 SSH2 FCHSD2 RC3H1 ZNF318 ZBTB25 ZHX2 MGAT5 DENND4A TMEM268 KANSL1 FARP2 ZNF675 RP11-534L6.3 ARID5B RP11-201O14.1 NSD3 CNOT1 PHF3 VN1R83P FRYL SMG1 ATXN7L1 COBLL1
RP11-568G11.4 BRD10 RBM33 BRAF PRDM4 DYRK1A WAPL GGA2 PRKCE UGT8 SIPA1L1 CEP350 UBR5 COL19A1 CDK13 VPS13D ZFC3H1 BAZ1A ARID1B DDI2 HMGN1P2 ST6GAL1 LRCH3 ZNF510 ZNF398
CHD7 CCNT1 AC010733.5 TUT4 FOXP1 KMT2E GRK3 MAP3K2 RALGAPB LRRC18 GNA13 DDX6 SIN3A SOD2 MGA NUAK2 PLEKHG7 RPS19P6 ZNF430 ZNF587 ZNF639 DNAJC21 ZNF329 ZNF8 UBR4
CDK12 ZDHHC23 ZNF652 FOXK1 PIAS1 KLF7 MDN1 CYP2F2P ANKHD1 FOXO1 ASXL2 INPP5F CTD-2017C7.3 IGHV2-70 KDM7A SMAD4 TTC3 ELF1 UBXN7 SLC15A4 TLR6 CCR7 FAM117B CTD-2245F17.3 BTBD7
SELL KPNA4 VPS13C TNRC6A RP11-470B22.1 TAF4B ZNF609 TLK2 LPAR5 RAPGEF1 ZNF585B ITSN2 ITPR1 ZNF814 IGHV2-26 ZNF233 CCNI WHAMM IQCN P2RY10 SLC38A1 ATXN7 C12orf76 RFX7 CTD-2010I16.1
HLA-DQA1 BTBD18 USP12 ZNF587B EXOSC6 RBM27 HELB UBN2 ANKRD17 ATP5MFP6 ZSWIM6 IGKV5-2 POGZ DDX18 NSD1 ZNF415P1 IKZF3 ZBTB34 EIF4EP1 NECTIN4-AS1 ZNF708 PHF12 TMEM106A TPT1P10 ZNF37A
SACS BCL2 FAM193A SIPA1L3 IGLV5-37 BIRC6 TRIP11 FGF9 ZNF14 HIVEP2 ZNF571 IGLV9-49 SESTD1 LRCH1 SERPINB9 SMAD3 CNST RP11-386I23.1 AFF1 KDM3A OTUD4 EZR AC006028.11 KMT2D IGKV1-6
EBF1 SECISBP2L FCRL1 MEF2A LAPTM5 IRGQ MARCHF1 RP11-392O18.2 LNPEP PWWP2A RP11-539G18.1 RBSN ZNF791 CSNK2A2 TP53BP2 TRAK1 RP11-480N24.4 NIPA1 IGLV2-28 HLA-U EFCAB13 INO80 TCF20 GTF2A1 TLR7
WDFY4 CTC-412M14.5 FBXW7 RSF1 LPIN1 TAPT1 CHD8 ZNF431 SUDS3 SWAP70 BMP2K BAZ1B MALT1 DNAJC19P5 TNFRSF13C ATM ZBTB18 ZNF721 PARP14 BAZ2A HOOK3 NUP153 MAP3K9 OTULIN FLACC1

Transcription factor: ELK4 (ETS transcription factor ELK4)
